Organism: Homo sapiens
Source: ChEA3, Enrichr query co-occurrence library
Content: the 300 genes that most often appear with the factor in gene lists submitted for enrichment analysis

Co-occurring genes (299):
FOS, EGR2, EGR1, NOL3, NR4A1, DUSP12, JUNB, CACNA1A, FOSB, EGR4, BTG2, EGR3, CDKN1A, LPAR1, BHLHE40, DUSP6, PENK, NPTX2, DUSP5, ATF3, CCN1, NR4A3, BDNF, RGS4, GADD45B,
FOSL2, NR4A2, MRTFA, GADD45G, PXDN, NPPC, TRIB1, PGAP3, CHD6, VGF, JUN, HOOK2, CCN2, LGALSL, PTGS2, IER2, PPP1R1B, CXXC1, DUSP14, SERPINB8, NPY, CAMK2N1, CPAMD8, KLF10, DUSP4,
RGS2, RGS16, INHBA, AURKB, HOMER1, FST, IGFBP5, NCOA3, CARTPT, PTP4A3, ID3, KCNH3, KCNB1, VSIG2, KLF4, TAMALIN, PLPPR3, SCN4B, SGK1, IGSF21, GNG4, PCDH8, ATP2B4, NPTX1, LHFPL3,
LINGO1, CLDN11, DDIT4, MAFF, SST, SMIM29, PDE10A, SORCS3, COLEC11, POLR2D, ID4, CSRNP1, ARL4D, NPAS2, RASD2, TAC1, ITPKA, RASL11B, STAC2, PDYN, ZFP36, CALB2, GRM4, DCLK1, ADCY1,
OLFM1, NRN1, NFIL3, PLK2, KLF2, SMPD3, CAMK2A, IER5, TNC, CXCL10, CRHBP, CDH19, PCSK1, PRKCB, PCSK2, ADAMTS1, HSPB1, SLC6A2, CCK, SEZ6, NGEF, CBLN1, CADPS2, SEMA7A, ENPP2,
GPR88, GALNT9, CACNA1G, OSER1, OLFM2, CA4, PMEPA1, ADM, GPR6, CPLX2, SERPINE1, CYP26B1, COL6A1, DPYSL2, SOX11, PLXNA1, TSPAN2, LAMP5, SPRY2, WNT4, TINAGL1, ACTA1, DIO2, KLF6, CDH4,
INF2, CCND2, IER3, DDIT4L, NEFH, NR1D1, KCNH4, EPAS1, MEIS2, GEM, ARPP21, FAM107A, FRZB, KCNF1, PTPRN, TMEM121B, GFAP, ADCYAP1, ETV5, GC, SIK1, PAMR1, CACNA2D3, FZD9, RGS9BP,
CRH, VAT1L, DRD2, KALRN, PLXND1, APOLD1, PKN1, SLC2A1, ENC1, DDN, MYL9, GSG1L, CACNG3, BMP2, PRMT8, SLC8A2, BCL11B, ADGRB1, HRH3, CX3CL1, TRANK1, PHLDA1, IGFBP6, RASD1, IRS2,
DLEC1, DLK1, GAD1, ZBTB16, ZIC1, CSTB, MEF2C, RGS11, LRIG1, IGFBP2, LPL, EDNRB, CAMK1G, GRIK3, ALDH1A2, GPR158, NNAT, COCH, GADD45A, KCNMA1, HHAT, RASGRP1, THBS1, CDH13, TRPM2,
TRIM9, PPP1R3C, IGFBP4, RASGRP2, ID1, TXNIP, TAGLN, NREP, CACNA1H, RND3, RIN1, CIART, IGF2, SYT12, CPNE5, LOXL2, CCL2, CELSR1, ANKRD33B, STMN2, GABRD, MN1, PRSS23, COL4A2, SLIT1,
ID2, NCALD, SCG2, GRIA2, DLGAP3, WFS1, BMPER, COL5A1, ANO3, TRAF3, PTPN5, SOCS2, COL1A1, AKAP12, CELF5, MAPK4, FANCA, AHNAK, PPP1R15A, RPRM, CAMK2B, CBLN4, KIT, ANK1, CITED2,
MATN2, GRIA3, SYT7, PDE2A, SHANK2, NTRK2, MCAM, SYT2, SLC24A4, KIF26B, UNC5A, NEFM, PCDH7, GABRB3, GJA1, FEZF2, KCNIP3, GRIK5, NEUROD1, FLRT2, GDF15, HECA, HS3ST2, GAP43

Transcription factor: NPAS4 (neuronal PAS domain protein 4)
